PMC2784766__F3
Homo sapiens, Harmonizome dataset PFOCR Pathway Figure Associations 2024

Complex role of the PLAU-PLAUR pathway in the airways (Pathway Figure Optical Character Recognition, )

Study: PMC2784766
Link: https://pfocr.wikipathways.org/figures/PMC2784766__F3.html
Set type: pathway
Association: protein-pathway associations extracted from figures in published literature
Measurement: association by literature curation

Genes (9):
- EGFR (epidermal growth factor receptor)
- IL1A (interleukin 1 alpha)
- IL1B (interleukin 1 beta)
- PDGFRB (platelet derived growth factor receptor beta)
- PLAU (plasminogen activator, urokinase)
- PLAUR (plasminogen activator, urokinase receptor)
- PLG (plasminogen)
- SERPINE2 (serpin family E member 2)
- TGFB1 (transforming growth factor beta 1)
